GO term: negative regulation of autophagosome maturation
Species: Rattus norvegicus
Database: Gene Ontology annotations
Description: Any process that stops, prevents or reduces the frequency, rate or extent of autophagosome maturation.
Identifier: GO:1901097
Synonyms: down regulation of autophagic vacuole fusion; down regulation of autophagic vacuole maturation; down regulation of autophagosome maturation; down-regulation of autophagic vacuole fusion; down-regulation of autophagic vacuole maturation; down-regulation of autophagosome maturation
Parent terms: is a negative regulation of macroautophagy; is a negative regulation of protein-containing complex disassembly; is a regulation of autophagosome maturation
Regulates: negatively regulates autophagosome maturation
Aspect: biological process
Evidence codes: IBA biological aspect of ancestor; IEA electronic annotation; ISO sequence orthology; ISS sequence or structural similarity

Genes annotated directly (5):
- Clec16a (C-type lectin domain containing 16A): involved in, ISO
- Phf23 (PHD finger protein 23): involved in, ISS; IBA; ISO
- Rubcn (rubicon autophagy regulator): involved in, IBA; ISO
- Tmem39a (transmembrane protein 39a): involved in, ISS; IBA; IEA; ISO
- Ubqln4 (ubiquilin 4): involved in, IEA; ISO
